GO term: negative regulation of blood coagulation
Species: Canis lupus familiaris
Database: Gene Ontology annotations
Description: Any process that stops, prevents, or reduces the frequency, rate or extent of blood coagulation.
Identifier: GO:0030195
Synonyms: down regulation of blood coagulation; down-regulation of blood coagulation; downregulation of blood coagulation
Parent terms: is a regulation of blood coagulation; is a negative regulation of coagulation; is a negative regulation of wound healing; is a negative regulation of hemostasis
Regulates: negatively regulates blood coagulation
Child terms with annotated genes: negative regulation of platelet activation (9); fibrinolysis (10); positive regulation of fibrinolysis (1)
Aspect: biological process
Evidence codes: IBA biological aspect of ancestor; IEA electronic annotation

Genes annotated directly (2):
- KNG1 (kininogen 1): involved in, IBA; IEA
- SERPINE1 (serpin family E member 1): involved in, IBA; IEA

Genes annotated directly: involved in, IEA (8):
LOC119878767, APOH, PROC, ADTRP, F2, APOE, VTN, THBD

Further genes annotated to more specific terms (18):
ADAMTS18, ALOX12, ANGPTL6, CD9, CPB2, F12, FGA, FGB, FGG, FGL1, FGL2, PDGFB, PDGFRA, PLAU, PLG, PRKCD, SH2B3, TMX1
